Organism: Aspergillus nidulans FGSC A4
Source: Gene Ontology annotations
Aspect: biological process
Evidence codes: IMP mutant phenotype

Genes annotated directly (1):
- ANIA_00273 (protein rsrA): acts upstream of or within, IMP PMID:25416206

GO term: negative regulation of cellular response to oxidative stress
Any process that stops, prevents or reduces the frequency, rate or extent of cellular response to oxidative stress.
Identifier: GO:1900408
Synonyms: down regulation of cellular response to oxidative stress; down-regulation of cellular response to oxidative stress; downregulation of cellular response to oxidative stress
Parent terms: is a negative regulation of cellular process; is a regulation of cellular response to oxidative stress; is a negative regulation of response to oxidative stress
Regulates: negatively regulates cellular response to oxidative stress
